GO term: structural molecule activity
Species: Rattus norvegicus
Database: Gene Ontology annotations
Description: The action of a molecule that contributes to the structural integrity of a complex.
Identifier: GO:0005198
Parent terms: is a molecular_function
Child terms with annotated genes: structural constituent of ribosome (474); structural constituent of cytoskeleton (89); extracellular matrix structural constituent (67); structural constituent of eye lens (26); structural constituent of bone (1); structural constituent of muscle (29); structural constituent of nuclear pore (23); structural constituent of myelin sheath (9); structural constituent of skin epidermis (46); structural constituent of chromatin (77); structural molecule activity conferring elasticity (4); structural constituent of synapse (43); structural constituent of cytoplasmic lattice (5); protein complex scaffold activity (24); structural constituent of proteasome (11); structural constituent of nuclear lamina (2)
Aspect: molecular function
Further genes annotated only to more specific terms: 852
Evidence codes: IBA biological aspect of ancestor; IDA direct assay; IEA electronic annotation; ISO sequence orthology; ISS sequence or structural similarity; NAS non-traceable author statement; TAS traceable author statement

Genes annotated directly (17):
- Igf1r (insulin-like growth factor 1 receptor): enables, ISS; ISO
- Hapln1 (hyaluronan and proteoglycan link protein 1): enables, TAS PMID:3459153
- Cldn5 (claudin 5): enables, TAS PMID:12403818; IEA
- Vim (vimentin): enables, TAS PMID:1540169
- Popdc1 (popeye domain cAMP effector 1): enables, ISS; IBA; ISO
- Syne1 (spectrin repeat containing nuclear envelope protein 1): enables, TAS PMID:11792814
- Sec13 (SEC13, nuclear pore and COPII component): enables, IEA; IBA
- Panx2 (pannexin 2): enables, ISS
- Tsga10 (testis specific 10): enables, IDA PMID:14585816
- Colq (collagen like tail subunit of asymmetric acetylcholinesterase): enables, TAS PMID:12684510
- Tff2 (trefoil factor 2): enables, NAS PMID:12388439
- Lyrm4 (LYR motif containing 4): enables, IBA; ISO
- Arc (activity-regulated cytoskeleton-associated protein): enables, IBA; ISO
- Ezr (ezrin): enables, TAS PMID:7640303
- Panx3 (pannexin 3): enables, ISS
- Panx1 (Pannexin 1): enables, IDA PMID:17715132
- Atp5f1d (ATP synthase F1 subunit delta): enables, ISS; ISO

Genes annotated directly: enables, IEA (126):
- Cldn34b4 (claudin 34B4)
- LOC134485158 (igE-binding protein-like)
- Krt33a (keratin 33A)
- Krt31 (keratin 31)
- Cldn8 (claudin 8)
- Krtap27-1 (keratin associated protein 27-1)
- Seh1l (SEH1-like nucleoporin)
- Krtap24-1 (keratin associated protein 24-1)
- Krtap3-3 (keratin associated protein 3-3)
- Ka11 (type I keratin KA11)
- Copb2 (coat protein complex I subunit beta 2)
- Copb1 (coat protein complex I subunit beta 1)
- Cldn7 (claudin 7)
- Cldn25 (claudin 25)
- Krt27 (keratin 27)
- Epb41l3 (erythrocyte membrane protein band 4.1-like 3)
- Krt18 (keratin 18)
- LOC120093742 (keratin, type II cytoskeletal 6A-like)
- Krt14 (keratin 14)
- Iffo1 (intermediate filament family orphan 1)
- LOC100912272 (keratin-associated protein 26-1-like)
- Krtap11-1 (keratin associated protein 11-1)
- Krt83 (keratin 83)
- Krt17 (keratin 17)
- Epb41l1 (erythrocyte membrane protein band 4.1-like 1)
- Ctnna2 (catenin alpha 2)
- Krtap26-1 (keratin associated protein 26-1)
- Cldn15 (claudin 15)
- Cldn10 (claudin 10)
- Sntb2 (syntrophin, beta 2)
- Cldn34e (claudin 34E)
- Krt40 (keratin 40)
- Cltb (clathrin, light chain B)
- Krt34 (keratin 34)
- Krt222 (keratin 222)
- Lmnb2 (lamin B2)
- LOC120095334 (keratin-associated protein 3-1-like)
- Krt28 (keratin 28)
- Epb41 (erythrocyte membrane protein band 4.1)
- Cldn34c4 (claudin 34C4)
- Vcl (vinculin)
- Cldn34a (claudin 34A)
- LOC134484073 (uncharacterized LOC134484073)
- Krt23 (keratin 23)
- LOC120102904 (ladinin-1-like)
- Cldn22 (claudin 22)
- Cldn11 (claudin 11)
- Mapda (N6-Methyl-AMP deaminase)
- Krt88 (keratin 88)
- AABR07001416.1
- Krtap3-2 (keratin associated protein 3-2)
- LOC134479297 (uncharacterized LOC134479297)
- Lad1 (ladinin 1)
- Cope (coat protein complex I subunit epsilon)
- Clta (clathrin, light chain A)
- Cldn2 (claudin 2)
- Krt90 (keratin 90)
- Prph (peripherin)
- LOC134483964 (uncharacterized LOC134483964)
- Krt12 (keratin 12)
- Copg1 (coat protein complex I subunit gamma 1)
- Bfsp2 (beaded filament structural protein 2)
- Cldn9 (claudin 9)
- Krt8 (keratin 8)
- Cldn19 (claudin 19)
- Ctnna1 (catenin alpha 1)
- Copa (coat protein complex I subunit alpha)
- Krt25 (keratin 25)
- Copg2 (coat protein complex I subunit gamma 2)
- Samt3 (spermatogenesis associated multipass transmembrane protein 3)
- Krt13 (keratin 13)
- Krt24 (keratin 24)
- Krt6a (keratin 6A)
- ENSRNOG00000069830
- LOC134484302 (uncharacterized LOC134484302)
- Krt36 (keratin 36)
- Krt20 (keratin 20)
- Snta1 (syntrophin, alpha 1)
- Cldn34d (claudin 34D)
- LOC102553726 (keratin, type II cytoskeletal 6A-like)
- Cldn16 (claudin 16)
- Sync (syncoilin, intermediate filament protein)
- Krt87 (keratin 87)
- Cldn24 (claudin 24)
- Samt1 (spermatogenesis associated multipass transmembrane protein 1)
- Samt4 (spermatogenesis associated multipass transmembrane protein 4)
- Nefm (neurofilament medium chain)
- Sntb1 (syntrophin, beta 1)
- Cldn23 (claudin 23)
- Epb41l2 (erythrocyte membrane protein band 4.1-like 2)
- Krt9 (keratin 9)
- Cldn20 (claudin 20)
- Synm (synemin)
- Krt85 (keratin 85)
- Krt81 (keratin 81)
- Krt84 (keratin 84)
- Krt42 (keratin 42)
- Cldn14 (claudin 14)
- Krt15 (keratin 15)
- Ttn (titin)
- Krt78 (keratin 78)
- Krt76 (keratin 76)
- Krtap3-1 (keratin associated protein 3-1)
- Flg (filaggrin)
- Sntg1 (syntrophin, gamma 1)
- Krt33b (keratin 33B)
- Cldn18 (claudin 18)
- Krt10 (keratin 10)
- Cldn6 (claudin 6)
- Cltc (clathrin heavy chain)
- LOC134481922 (uncharacterized LOC134481922)
- Krt79 (keratin 79)
- AABR07071244.1
- Krt26 (keratin 26)
- Cldn34b (claudin 34B)
- Krt32 (keratin 32)
- Krt86 (keratin 86)
- Cldn4 (claudin 4)
- Cldn34b3 (claudin 34B3)
- Krt19 (keratin 19)
- Krt16 (keratin 16)
- Krt71 (keratin 71)
- Sntg2 (syntrophin, gamma 2)
- Krt39 (keratin 39)
- Krt35 (keratin 35)
- Cldn1 (claudin 1)

Genes annotated directly: enables, ISO (12):
- B2m (beta-2 microglobulin)
- Cdc50a (cell division cycle 50 P4-ATPase accessory subunit A)
- Cryaa (crystallin, alpha A)
- Fga (fibrinogen alpha chain)
- Fgg (fibrinogen gamma chain)
- Hmgcl (3-hydroxy-3-methylglutaryl-CoA lyase)
- Hmox1 (heme oxygenase 1)
- Ibsp (integrin-binding sialoprotein)
- Insr (insulin receptor)
- Ndufab1 (NADH:ubiquinone oxidoreductase subunit AB1)
- Olfm4 (olfactomedin 4)
- Stx2 (syntaxin 2)

Genes annotated directly: enables, IBA (15):
- Actl7b (actin-like 7b)
- Eppk1 (epiplakin 1)
- Vps25 (vacuolar protein sorting 25 homolog)
- Actl7a (actin-like 7a)
- Popdc3 (popeye domain cAMP effector 3)
- Dsp (desmoplakin)
- Sec31a (SEC31 homolog A, COPII component)
- Macf1 (microtubule-actin crosslinking factor 1)
- Gps1 (G protein pathway suppressor 1)
- Upk1b (uroplakin 1B)
- Dst (dystonin)
- Upk2 (uroplakin 2)
- Ppl (periplakin)
- Psmd13 (proteasome 26S subunit, non-ATPase 13)
- Psmd11 (proteasome 26S subunit, non-ATPase 11)

Genes annotated directly: enables, IEA; ISO (9):
- Otog (otogelin)
- Fgb (fibrinogen beta chain)
- Oc90 (otoconin 90)
- Cryab (crystallin, alpha B)
- Crocc (ciliary rootlet coiled-coil, rootletin)
- Cldn3 (claudin 3)
- Krt82 (keratin 82)
- Tgm3 (transglutaminase 3)
- Arcn1 (archain 1 coat protein complex I subunit delta)
